GO term: phospholipid scramblase activity
Species: Canis lupus familiaris
Database: Gene Ontology annotations
Description: Catalysis of the movement of phospholipids from one membrane bilayer leaflet to the other, by an ATP-independent mechanism.
Identifier: GO:0017128
Parent terms: is a intramembrane lipid carrier activity
Aspect: molecular function
Evidence codes: IBA biological aspect of ancestor; IEA electronic annotation

Genes annotated directly (1):
- ATG9B (autophagy related 9B): enables, IBA

Genes annotated directly: enables, IBA; IEA (4):
- ANO7 (anoctamin 7)
- VMP1 (vacuole membrane protein 1)
- ANO4 (anoctamin 4)
- ANO9 (anoctamin 9)

Genes annotated directly: enables, IEA (6):
PLSCR5, TMEM41B, CLPTM1L, XKR8, SERINC3, SERINC5

Genes annotated directly: enables, IEA; IBA (4):
PLSCR3, LOC100688853, PLSCR1, PLSCR4
